regulation of programmed cell death
Canis lupus familiaris, Gene Ontology annotations

Any process that modulates the frequency, rate or extent of programmed cell death, cell death resulting from activation of endogenous cellular processes.

Identifier: GO:0043067
Parent terms: is a regulation of cellular process
Regulates: regulates programmed cell death
Child terms with annotated genes: regulation of apoptotic process (657); positive regulation of programmed cell death (239); negative regulation of programmed cell death (385); regulation of programmed necrotic cell death (17); regulation of ferroptosis (17); regulation of hydrogen peroxide-mediated programmed cell death (4)
Aspect: biological process
Further genes annotated only to more specific terms: 679
Evidence codes: IEA electronic annotation

Genes annotated directly: involved in, IEA (9):
SLC7A11, ZDHHC17, A0A8I3MHY8, ZFP91, TIGAR, BNIP3L, A0A8I3PVH6, BNIP3, BIRC3
